lipoxygenase mediated pathway of arachidonic acid metabolism
Homo sapiens, Rat Genome Database Pathway Ontology annotations

Lipoxygenase pathway is one of three major routes of arachidonic acid oxygenation

Identifier: PW:0000462
Parent terms: is a arachidonic acid metabolic pathway
Child terms with annotated genes: leukotriene metabolic pathway (4)
Evidence codes: IDA direct assay; IMP mutant phenotype; ISO sequence orthology; ISS sequence or structural similarity; TAS traceable author statement

Genes annotated directly (8):
- LTA4H (leukotriene A4 hydrolase): IDA PMID:17517102
- ALOX12 (arachidonate 12-lipoxygenase, 12S type): TAS PMID:15896353
- LTC4S (leukotriene C4 synthase): IDA PMID:17517102
- ALOX5AP (arachidonate 5-lipoxygenase activating protein): IDA PMID:17517102; IMP PMID:18945963; ISO PMID:2300173
- ALOX15 (arachidonate 15-lipoxygenase): ISO PMID:8117750
- ALOX5 (arachidonate 5-lipoxygenase): IDA PMID:17517102; ISS PMID:15107407
- ALOX12B (arachidonate 12-lipoxygenase, 12R type): TAS PMID:12432922
- ALOX15B (arachidonate 15-lipoxygenase type B): TAS PMID:12432923
